Organism: Drosophila melanogaster
Source: FlyEnrichr library GO Biological Process GeneRIF Predicted zscore
Set type: genes predicted for the term from their co-expression with genes already linked to it

Genes (32):
- ADD1 (ADD domain-containing protein 1)
- brat (brain tumor)
- Cenp-C (Centromeric protein-C)
- cg (combgap)
- chif (chiffon)
- chm (chameau)
- da (daughterless)
- DCP2 (Decapping protein 2)
- dx (deltex)
- E(bx) (Enhancer of bithorax)
- east (enhanced adult sensory threshold)
- fs(1)h (female sterile (1) homeotic)
- Gug (Grunge)
- H (Hairless)
- hang (hangover)
- hop (hopscotch)
- jing (jing)
- jub (Ajuba LIM protein)
- mahe (maheshvara)
- mnb (minibrain)
- nito (spenito)
- Nup153 (Nucleoporin 153kD)
- Pcl (Polycomblike)
- PDZ-GEF (PDZ domain-containing guanine nucleotide exchange factor)
- Polr2A (RNA polymerase II subunit A)
- pzg (putzig)
- rin (rasputin)
- S (Star)
- Set8 (SET domain containing 8)
- slpr (slipper)
- Spc105R (Spc105-related)
- Tlk (Tousled-like kinase)

Set: head involution (GO:0008258)
